Organism: Rattus norvegicus
Source: Gene Ontology annotations
Aspect: molecular function
Evidence codes: IBA biological aspect of ancestor; IDA direct assay; IEA electronic annotation; ISO sequence orthology; ISS sequence or structural similarity; TAS traceable author statement

Genes annotated directly (17):
- Itpka (inositol-trisphosphate 3-kinase A): enables, IDA PMID:2176078
- Camk2d: enables, IDA PMID:11925434; IDA (occurs in cardiac ventricle; has input Pln; occurs in cardiac ventricle; has input Ryr2) PMID:12676814; IDA PMID:22514276; IDA (has input UniProtKB:A0A8I5ZUN3; occurs in heart) PMID:23283722; 3 more
- Pnck (pregnancy up-regulated nonubiquitous CaM kinase): enables, IDA PMID:9405489; IEA; IBA
- Camk2b: enables, IDA (part of response to type II interferon; causally upstream of cell surface receptor signaling pathway via JAK-STAT) PMID:11972023; IDA PMID:15576376; IEA; ISS; 2 more
- Camk1g: enables, IDA PMID:12753081; IEA; IBA; ISO
- Camkk2: enables, IDA PMID:16054095; TAS PMID:9276695; IEA
- Camk2a: enables, IDA (part of response to type II interferon; causally upstream of cell surface receptor signaling pathway via JAK-STAT) PMID:11972023; IDA PMID:12401560; IDA PMID:12951199; IDA PMID:16095822; 4 more
- Camk4: enables, IDA PMID:2538431; IEA; IBA; ISO
- Mylk4 (myosin light chain kinase family, member 4): enables, IEA
- Mylk3 (myosin light chain kinase 3): enables, IDA PMID:17885681; ISO
- RGD1565323 (similar to OTTMUSP00000000621): enables, IEA
- Camk1d: enables, IEA; ISO
- Camkk1: enables, TAS PMID:11705382; IDA PMID:16054095; IEA; IBA
- Camk1: enables, IDA PMID:12153482; IDA PMID:17939993; IEA; IBA
- Dapk1 (death associated protein kinase 1): enables, ISO
- Camk2g: enables, IDA PMID:11925434; IEA; IBA; ISO
- Ptk2b (protein tyrosine kinase 2 beta): enables, IDA PMID:17188509

Genes annotated directly: enables, IBA (6):
- Camkv (CaM kinase-like vesicle-associated)
- Mapkapk2 (MAPK activated protein kinase 2)
- Mapkapk3 (MAPK activated protein kinase 3)
- Mapkapk5 (MAPK activated protein kinase 5)
- Mknk1 (MAPK interacting serine/threonine kinase 1)
- Mknk2 (MAPK interacting serine/threonine kinase 2)

Shown not to apply (1):
- Mylk3 : enables, ISO

Further genes annotated to more specific terms (3):
- Phkg2 (phosphorylase kinase catalytic subunit gamma 2)
- Eef2k (eukaryotic elongation factor-2 kinase)
- Phkg1 (phosphorylase kinase catalytic subunit gamma 1)

GO term: calcium/calmodulin-dependent protein kinase activity
Calmodulin-dependent catalysis of the reactions: ATP + a protein serine = ADP + protein serine phosphate; and ATP + a protein threonine = ADP + protein threonine phosphate. This activity require the presence of calcium-bound calmodulin.
Identifier: GO:0004683
Synonyms: Ca2+/CaM-dependent kinase activity; calcium- and calmodulin-dependent protein kinase activity; calmodulin regulated protein kinase activity; calmodulin-dependent protein kinase activity
Parent terms: is a protein serine/threonine kinase activity
Child terms with annotated genes: elongation factor-2 kinase activity (1); phosphorylase kinase activity (2)
